Organism: Rattus norvegicus
Source: Rat Genome Database disease ontology annotations
Evidence codes: ISO sequence orthology; ISS sequence or structural similarity

Genes annotated directly (1):
- Cacna1a (calcium voltage-gated channel subunit alpha1 A): ISO from OMIM; ISO from ClinVar PMID:10024348; ISS from MouseDO

Disease: spinocerebellar ataxia 6
An autosomal dominant cerebellar ataxia that is characterized by progressive ataxia, has material basis in mutation in the CACNA1A gene.
Identifier: DOID:0050956
Synonyms: SCA6; spinocerebellar ataxia type 6
Parent terms: is a autosomal dominant cerebellar ataxia
